Organism: Homo sapiens
Source: ChEA3 tissue library, breast
Content: genes co-expressed with the factor in samples of this tissue

Co-expressed genes (300):
RP11-106M3.2, RP11-166N6.1, CTC-425K20.1, RP11-560A7.1, DUX4L37, RP11-486E2.1, CEACAM16, DUX4L26, DUX4L17, FDPSP8, RP11-211N8.6, RBM22P5, LL22NC03-22A12.9, AC005034.2, WIZP1, KRTAP6-1, TRPC7, RP11-81A22.5, KRT8P27, CICP26, OR10AH1P, BECN2, RESP18, RP11-339B21.8, NANOGP7,
KRTAP9-7, RP11-314N2.2, OR4C3, DLGAP3, CCT8L2, RP11-541H12.1, CTD-3187F8.12, RP1-48J14.1, RP11-815I9.3, CTD-2533K21.2, ATP5PBP6, OR6K6, STK25P1, NT5C1A, RP11-174E22.2, AARS1P1, UNC93B8, AC068042.1, H2BW2, ZSCAN5C, ST6GALNAC6, RP11-182E14.1, GU182352.1, CICP5, ATG14,
IZUMO4, SOCS2P1, PLEKHG5, B3GNT6, AC008746.10, LIN28AP2, HAUS8P1, IGLVIVOR22-2, HMGN2P28, RP13-254B10.1, AC009892.2, MTCYBP19, PVALEF, RP11-552O4.2, RP11-162O12.1, OR51F1, CCER1, RP11-66N11.6, AXIN1, AC005255.5, RP11-452D2.1, CEACAM21, CT47A6, RP11-192B18.1, GAS2L1,
LL22NC03-48A11.14, RCC2P8, OR6Q1, RP11-196G18.1, RP11-231I13.2, PRSS46P, FAM166AP4, GS1-466O4.3, RP11-12P19.2, MTND6P19, OR3A3, SDCBP2P1, DUX4L27, EXOSC4, COX15, SPAG11A, CCT8L1P, ECM1P1, SLC25A3P1, CABP2, FKBP4P2, RPL23AP14, ST7L, HMGN1P32, RP11-235P11.1,
RP11-26C10.1, TMED10P2, REN, RP11-312J18.7, SOAT2, PRDX2P1, BEND5, FER1L5, TMEM198, KY, SLC31A1P1, RP11-591L14.1, SLC25A6P5, RP11-188C12.2, AMMECR1LP1, RGS8, RP13-177J6.3, UGT1A13P, UNC93B2, ST13P11, OR4C45, CLCNKB, CA10, KRT18P50, CIMAP1D,
SLC22A13, CTC-339O9.2, KIAA0586, ACE3P, AC027612.1, RP1-102E24.6, NALF2, AC093724.2, SLC4A3, JAKMIP2, MAF1, AC016700.4, RP11-568G11.5, RPL36AP39, PPP2R3B, IGLV2-28, GS1-124K5.9, HLA-DQB3, ASPG, ADRB3, AC008694.3, RP11-335L23.2, RP11-147K6.1, RP11-281P11.1, SYN2,
RP11-322N21.2, USP49, TRPC3, RSBN1, RP11-820I16.2, CCIN, OR52H1, NOP56P2, DUX4L35, RP1-52J10.9, AC139143.2, RFX4, OR4A15, BOLL, KB-1517D11.2, RP11-481L19.2, OR5D18, RP11-80F22.8, RPS4XP1, OR13E1P, VSTM5, GXYLT1P4, ATP6V0CP1, WBP1LP7, HINT2P1,
PRRT1, GNL2P1, RP11-718M20.5, RP11-270M14.1, EFCAB14P1, MKRN2OS, CLDN17, VPS16, RP11-1081L13.5, RP11-46A10.6, OR3A2, MYLK2, RP11-76N22.1, OR6B1, RP11-872D17.8, RP11-478C6.1, KRT8P42, KAT5, CTD-3051L14.14, DNAAF8, RP11-692E14.1, GALR2, YPEL5P1, BICD1P1, ELOCP24,
ZNF362, CATIP, GSTO3P, GEMIN8P2, FGFR3P1, RP11-291C6.1, HTR3A, C1QL1P1, AC092610.12, TRIM7, RP3-431P23.2, THRA, RP11-501H19.2, PHF2P2, PPIAP13, DUX4L34, MAPKAPK2, RP11-626I20.1, SCTR, MYL6BP1, OR11I1P, MBOAT4, USP17L4, EXOC7P1, ABHD17AP8,
CH507-254M2.5, TNK1, OR9G1, ADGRA1, KRT78, KRI1, PLA2G5, FAM166AP7, OR4C10P, KRT33B, NTF3, RXFP3, RPL7L1P11, PSMC1P6, AC091813.2, AC008268.2, ULK4P2, SLC10A2, TRIM51FP, WI2-2118C23.2, KIF25, PSMC1P3, SLC17A8, FBXO10, TECTA,
LHX4, RP11-51E20.1, CAV3, RP11-309L24.6, TEX22, TRAV20, AC103563.7, GFRA3, RP11-88I21.1, RP3-461F17.2, OR7E46P, CACNA2D2, ZNF705D, CCDC200, MOG, LIPT1, RPS3AP50, SLC24A1, RP11-40A7.2, MROH4P, YBX1P7, RP11-21I4.2, PDCD6IPP2, IGHVII-53-1, VPREB1,
PABPC5, RP11-390F4.2, CEP43, OR1K1, CTAG1B, MINAR1, RCBTB2P1, PRSS30P, AMN, KRT8P31, OR2AI1P, OR4K12P, PIWIL1, CTC-441N14.4, GNGT2, RP11-402K9.1, SNX19P1, SST, NHERF4, SPMIP6, HLA-DPA2, SLC23A1, AC007559.1, TMEM151B, TMEM145

Transcription factor: NR2E3 (nuclear receptor subfamily 2 group E member 3)
